Organism: Caenorhabditis elegans
Source: WormBase phenotype annotations (part 1 of 2)
Further genes annotated only to more specific terms: 446

Genes whose perturbation gives this phenotype (941):
- 21ur-12960: (allele) WB:WBVar00250506
- 21ur-15248 (ncRNA): (allele) WBPaper00040893
- 21ur-15445: (allele) WB:WBVar00249300
- 21ur-15611: (allele) WBPaper00035194
- 21ur-8828: (allele) WBPaper00035194
- abi-1: (RNAi) WBPaper00027756
- acn-1: (RNAi) WBPaper00005654; (RNAi) WBPaper00024497
- acs-1: (allele) WBPaper00040893; (RNAi) WBPaper00005654
- act-1: (RNAi) WBPaper00024497
- act-2: (RNAi) WBPaper00024497
- adsl-1: (allele) WBPaper00065916
- agef-1: (RNAi) WBPaper00026667
- aha-1: (allele) WBPaper00006431
- ahcy-1: (RNAi) WBPaper00004769
- alg-1: (RNAi) WBPaper00006395; (RNAi) WBPaper00004772
- alg-2: (RNAi) WBPaper00004772
- alh-4: (RNAi) WBPaper00005654
- anc-1: (RNAi) WBPaper00005654; (RNAi) WBPaper00024497; (RNAi) WBPaper00029258
- ani-1: (RNAi) WBPaper00005654; (RNAi) WBPaper00006395
- anr-1: (RNAi) WBPaper00005654
- ant-1.3: (RNAi) WBPaper00029258
- apb-1: (RNAi) WBPaper00026667
- apg-1: (RNAi) WBPaper00004402; (RNAi) WBPaper00006395
- apl-1: (allele) WBPaper00029072; (allele) WB:WBVar00249433
- apm-1: (RNAi) WBPaper00024497; (RNAi) WBPaper00026667; (RNAi) WBPaper00004278
- apr-1: (RNAi) WBPaper00004402; (RNAi) WBPaper00006395; (RNAi) WBPaper00004509
- aps-1: (RNAi) WBPaper00005654; (RNAi) WBPaper00006395; (RNAi) WBPaper00024497; 1 more
- aps-2: (RNAi) WBPaper00004187
- aptf-2: (RNAi) WBPaper00005654
- arf-5 (ADP-ribosylation factor): (allele) WB:WBVar00250840; (RNAi) WBPaper00005654; (RNAi) WBPaper00027756
- arp-1: (RNAi) WBPaper00006395
- arp-6: (RNAi) WBPaper00027634
- arx-3: (RNAi) WBPaper00026667; (RNAi) WBPaper00029258
- asd-2: (RNAi) WBPaper00006395
- asns-1: (RNAi) WBPaper00029258
- ast-1: (RNAi) WBPaper00029258
- atg-7: (allele) WBPaper00038332
- atp-4: (RNAi) WBPaper00005654
- B0280.9: (RNAi) WBPaper00006395
- B0285.17: (RNAi) WBPaper00029258
- B0285.t1: (RNAi) WBPaper00029258
- B0412.6: (RNAi) WBPaper00027135
- B0412.7: (RNAi) WBPaper00027135
- bcas-2: (RNAi) WBPaper00005654
- bcat-1: (RNAi) WBPaper00004651
- bli-1: (RNAi) WBPaper00024497
- bli-3: (RNAi) WBPaper00004402; (RNAi) WBPaper00006395; (RNAi) WBPaper00024497
- bli-4: (RNAi) WBPaper00004402; (RNAi) WBPaper00006395; (RNAi) WBPaper00024497
- bli-5: (RNAi) WBPaper00006395
- bub-1: (RNAi) WBPaper00004402; (RNAi) WBPaper00005486
- bud-13: (RNAi) WBPaper00029258
- bus-24: (RNAi) WBPaper00006395
- bus-8A: (allele) WBPaper00031667
- bus-8B: (allele) WBPaper00031667; (RNAi) WBPaper00005654
- byn-1: (RNAi) WBPaper00006395
- C03H5.10: (RNAi) WBPaper00004402
- C05C8.7: (RNAi) WBPaper00005654; (RNAi) WBPaper00024497
- C06A1.8: (RNAi) WBPaper00024497
- C06A1.9: (RNAi) WBPaper00024497
- C06E4.6 (DeHydrogenases, Short chain): (RNAi) WBPaper00029258
- C08F8.10: (allele) WBPaper00035106
- C09G4.4: (RNAi) WBPaper00005654
- C13B9.2: (RNAi) WBPaper00024497
- C15A11.2: (RNAi) WBPaper00024497
- C16C10.1: (RNAi) WBPaper00006395
- C16D2.1: (RNAi) WBPaper00027756
- C26D10.3: (RNAi) WBPaper00005654
- C32D5.12: (RNAi) WBPaper00006395
- C35A11.4: (RNAi) WBPaper00004651
- C37A2.t1: (RNAi) WBPaper00029258
- C42D8.13: (allele) WB:WBVar00249433
- C44C1.1: (RNAi) WBPaper00006395
- C46G7.1: (RNAi) WBPaper00006395
- C47D12.2: (RNAi) WBPaper00013412
- C47E8.4: (RNAi) WBPaper00024497
- C48B6.2: (RNAi) WBPaper00006395
- C49A1.11 (ncRNA): (allele) WBPaper00026796
- C52E4.12: (RNAi) WBPaper00036429
- C52E4.7: (RNAi) WBPaper00036429
- C56A3.8: (RNAi) WBPaper00004769
- calu-1: (RNAi) WBPaper00006395
- cap-2: (RNAi) WBPaper00005654; (RNAi) WBPaper00024497; (RNAi) WBPaper00029258
- capg-1: (allele) WB:WBVar00250506; (RNAi) WBPaper00029258
- cars-1: (RNAi) WBPaper00004402
- cash-1: (RNAi) WBPaper00029258
- cbp-1: (allele) WBPaper00026863
- cbp-3 (histone acetyltransferase): (RNAi) WBPaper00029258
- ccb-1: (allele) WBPaper00003985
- ccf-1: (RNAi) WBPaper00026675
- cct-6: (RNAi) WBPaper00024497
- cdc-25.2: (RNAi) WBPaper00005654; (RNAi) WBPaper00006395
- cdc-48.1: (RNAi) WBPaper00024497
- cdc-48.2: (RNAi) WBPaper00024497
- cdc-48.3: (RNAi) WBPaper00006395
- cdc-5L: (RNAi) WBPaper00024497
- cdc-6: (RNAi) WBPaper00029258
- cdgs-1: (RNAi) WBPaper00006395
- cdh-1: (RNAi) WBPaper00006395
- cdk-12: (RNAi) WBPaper00027756
- cdk-4: (RNAi) WBPaper00003752
- cdk-8: (RNAi) WBPaper00027756; (RNAi) WBPaper00042082
- cee-1: (RNAi) WBPaper00027135
- ceh-10: (allele) WBPaper00002978
- ceh-18: (allele) WB:WBVar00088899
- ceh-20: (allele) WB:WBVar00000330; (RNAi) WBPaper00005629
- ceh-21: (allele) WB:WBVar00250331
- ceh-27: (RNAi) WBPaper00029258
- ceh-32 (Homeobox protein ceh-32): (RNAi) WBPaper00027756; (RNAi) WBPaper00004825
- ceh-36: (allele) WBPaper00046510
- ceh-40: (RNAi) WBPaper00005629
- ceh-6: (RNAi) WBPaper00006395; (RNAi) WBPaper00027756; (RNAi) WBPaper00004509; 1 more
- ceh-86: (RNAi) WBPaper00029258
- cgh-1: (RNAi) WBPaper00004769
- cgr-1: (RNAi) WBPaper00026855
- chc-1: (RNAi) WBPaper00005654
- chk-1: (RNAi) WBPaper00005654
- chn-1: (RNAi) WBPaper00006537
- chp-1: (RNAi) WBPaper00004402
- chtb-1: (RNAi) WBPaper00029258
- cic-1: (RNAi) WBPaper00042082
- cir-1: (RNAi) WBPaper00024497; (RNAi) WBPaper00029258
- clec-178: (RNAi) WBPaper00029258
- clr-1: (RNAi) WBPaper00024497
- clsp-1: (RNAi) WBPaper00029258
- cnk-1: (RNAi) WBPaper00026726
- cnt-1: (RNAi) WBPaper00024497
- cogc-1: (RNAi) WBPaper00006395
- col-117: (RNAi) WBPaper00006395
- col-125: (RNAi) WBPaper00006395
- col-154: (RNAi) WBPaper00006395
- col-155 (Putative cuticle collagen 155): (RNAi) WBPaper00006395
- col-157: (RNAi) WBPaper00006395
- col-3: (RNAi) WBPaper00006395
- col-35: (RNAi) WBPaper00024497
- col-84: (RNAi) WBPaper00029258
- col-92 (Nematode cuticle collagen N-terminal domain-containing protein): (RNAi) WBPaper00006395
- col-93: (RNAi) WBPaper00006395
- col-94: (RNAi) WBPaper00006395
- copa-1: (RNAi) WBPaper00024497
- copb-2: (RNAi) WBPaper00024497
- copd-1: (RNAi) WBPaper00024497
- cope-1: (RNAi) WBPaper00006395
- copg-1: (RNAi) WBPaper00024497
- copz-1: (RNAi) WBPaper00005654; (RNAi) WBPaper00024497
- coq-1: (allele) WB:WBVar00146448
- cpd-1: (RNAi) WBPaper00006395
- cpl-1: (RNAi) WBPaper00036008
- cpsf-1: (RNAi) WBPaper00029258
- cpsf-4: (RNAi) WBPaper00026667
- crt-1: (RNAi) WBPaper00035946
- csk-1: (allele) WB:WBVar00250877
- csnk-1: (RNAi) WBPaper00026667; (RNAi) WBPaper00027756
- cth-2: (RNAi) WBPaper00027634
- cua-1: (RNAi) WBPaper00006395
- cuti-1 (Protein cuti-1): (RNAi) WBPaper00004402; (RNAi) WBPaper00006395
- cutl-13: (RNAi) WBPaper00006395
- cyc-1: (RNAi) WBPaper00024497
- cyd-1: (RNAi) WBPaper00003752
- cye-1: (RNAi) WBPaper00006395; (RNAi) WBPaper00029258
- cyk-1: (RNAi) WBPaper00024497; (RNAi) WBPaper00029258
- cyl-1: (RNAi) WBPaper00005654; (RNAi) WBPaper00024497; (RNAi) WBPaper00036429
- cytb-5.1: (RNAi) WBPaper00005654; (RNAi) WBPaper00006395
- czw-1 (Centromere/kinetochore protein zw10 homolog): (RNAi) WBPaper00004769
- D1069.3: (RNAi) WBPaper00006395
- D2096.14: (RNAi) WBPaper00027756
- dad-1: (RNAi) WBPaper00004402
- daf-2: (allele) WBPaper00001923
- daf-8: (allele) WBPaper00035610
- dcp-66: (RNAi) WBPaper00004651
- dcr-1: (RNAi) WBPaper00006395
- ddb-1: (RNAi) WBPaper00005654; (RNAi) WBPaper00036429
- dex-1: (allele) WBPaper00055692
- did-2: (RNAi) WBPaper00026667
- die-1: (RNAi) WBPaper00005654
- din-1: (RNAi) WBPaper00027756
- dlc-1: (RNAi) WBPaper00026667
- dlg-1: (RNAi) WBPaper00004651
- dlk-1: (RNAi) WBPaper00024497
- dnsn-1: (RNAi) WBPaper00005654
- dot-1.1: (allele) WBPaper00057029
- dph-1: (RNAi) WBPaper00024497
- dpy-14: (RNAi) WBPaper00004651
- dpy-22: (RNAi) WBPaper00027756
- dpy-23: (RNAi) WBPaper00004651; (RNAi) WBPaper00006395; (RNAi) WBPaper00004187
- dpy-30: (RNAi) WBPaper00027756
- dpy-4: (RNAi) WBPaper00006395
- dre-1: (RNAi) WBPaper00029258
- drl-1: (RNAi) WBPaper00005654; (RNAi) WBPaper00026667
- dsh-2: (RNAi) WBPaper00027756; (RNAi) WBPaper00033015
- duox-2: (RNAi) WBPaper00004402; (RNAi) WBPaper00006395
- dve-1: (RNAi) WBPaper00005654
- dyn-1: (RNAi) WBPaper00024497
- E03H4.8 (COPA/B second beta-propeller domain-containing protein): (RNAi) WBPaper00006395; (RNAi) WBPaper00024497
- E04F6.4: (RNAi) WBPaper00029258
- ears-1: (RNAi) WBPaper00024497
- eas-1: (RNAi) WBPaper00005654; (RNAi) WBPaper00029258
- eat-2: (RNAi) WBPaper00006395
- ect-2: (RNAi) WBPaper00024497
- eef-1A.1: (RNAi) WBPaper00024497
- eel-1: (RNAi) WBPaper00026667
- efl-3: (allele) WBPaper00038399
- egl-15: (allele) WBPaper00006107
- egl-18: (RNAi) WBPaper00024497; (RNAi) WBPaper00027756; (RNAi) WBPaper00029258
- egl-27: (RNAi) WBPaper00005654; (RNAi) WBPaper00027756; (RNAi) WBPaper00035946; 1 more
- egl-30: (RNAi) WBPaper00026667
- egl-46: (RNAi) WBPaper00004651
- ego-1: (RNAi) WBPaper00027756
- eif-1: (RNAi) WBPaper00024497
- eif-2Bgamma: (RNAi) WBPaper00005654
- eif-3.B: (RNAi) WBPaper00005654
- eif-3.E: (RNAi) WBPaper00006395
- eif-3.H: (RNAi) WBPaper00004402
- eif-6: (RNAi) WBPaper00006395
- emb-4: (allele) WB:WBVar00087767
- enol-1: (RNAi) WBPaper00041315
- enpl-1: (RNAi) WBPaper00030935
- eor-1: (RNAi) WBPaper00005344
- epc-1: (RNAi) WBPaper00024497
- epg-2: (RNAi) WBPaper00004402
- epi-1: (RNAi) WBPaper00032026
- eps-8 (SAM domain-containing protein;SH3 domain-containing protein): (RNAi) WBPaper00006395; (RNAi) WBPaper00024614
- eri-1: (RNAi) WBPaper00035475
- erm-1: (RNAi) WBPaper00004402; (RNAi) WBPaper00006395; (RNAi) WBPaper00024261
- etr-1 (RRM domain-containing protein): (RNAi) WBPaper00005654
- eya-1: (allele) WBPaper00026796
- F07E5.9: (RNAi) WBPaper00005654
- F08B1.8: (RNAi) WBPaper00029258
- F09E5.11: (RNAi) WBPaper00006395
- F10D11.6: (RNAi) WBPaper00029258
- F10E9.4: (RNAi) WBPaper00006395
- F10E9.5: (RNAi) WBPaper00006395
- F11A10.5: (RNAi) WBPaper00029258
- F13C5.2: (RNAi) WBPaper00029258
- F18A1.11: (RNAi) WBPaper00029258
- F21D5.7: (RNAi) WBPaper00024497
- F26D10.24: (RNAi) WBPaper00046120
- F27C1.3: (RNAi) WBPaper00004651
- F27C1.4: (RNAi) WBPaper00004651
- F30A10.9: (RNAi) WBPaper00006395
- F32H2.6: (RNAi) WBPaper00024497
- F33D11.10: (RNAi) WBPaper00029258
- F33D4.6: (RNAi) WBPaper00027756
- F37A4.6: (RNAi) WBPaper00029258
- F37C12.14: (RNAi) WBPaper00029258
- F38A1.8: (RNAi) WBPaper00006395
- F49C12.11: (RNAi) WBPaper00006395; (RNAi) WBPaper00027756
- F49C12.12 (DUF1648 domain-containing protein;Ribonuclease kappa): (RNAi) WBPaper00006395; (RNAi) WBPaper00027756
- F49E2.5: (RNAi) WBPaper00029258
- F52C6.3: (RNAi) WBPaper00029258
- F53E2.2: (RNAi) WBPaper00005797
- F53F1.14: (RNAi) WBPaper00005654
- F53F1.2 (NADP-dependent oxidoreductase domain-containing protein): (RNAi) WBPaper00005654
- F53F4.11: (RNAi) WBPaper00024497
- F53G12.4: (RNAi) WBPaper00004402
- F54D5.5: (RNAi) WBPaper00024244
- F54E7.11: (RNAi) WBPaper00029258
- F55F8.3: (RNAi) WBPaper00004651; (RNAi) WBPaper00006395
- F56B3.2: (RNAi) WBPaper00006395
- F56D1.17: (RNAi) WBPaper00024497
- F56F11.4: (RNAi) WBPaper00029258
- F57H12.10: (allele) WB:WBVar00250840
- F58B3.4 (NUC153 domain-containing protein): (RNAi) WBPaper00004651
- fat-2: (RNAi) WBPaper00031804
- fbn-1: (RNAi) WBPaper00005654; (RNAi) WBPaper00006395
- fib-1: (RNAi) WBPaper00004769
- fnta-1: (RNAi) WBPaper00029258
- gadr-6 (Protein zer-1 homolog): (RNAi) WBPaper00029258
- gbf-1: (RNAi) WBPaper00005654
- gcs-1: (RNAi) WBPaper00006024
- gcy-33: (RNAi) WBPaper00036429
- gei-4: (RNAi) WBPaper00024497
- gen-1: (RNAi) WBPaper00005654
- gex-2: (RNAi) WBPaper00032090
- gex-3: (RNAi) WBPaper00005654; (RNAi) WBPaper00027756
- gfi-2: (RNAi) WBPaper00029258
- gfl-1: (RNAi) WBPaper00027634
- glf-1: (allele) WBPaper00035194; (RNAi) WBPaper00006395
- glo-1: (allele) WBPaper00025094
- glo-2: (allele) WBPaper00025094
- glo-3: (allele) WBPaper00025094
- glo-4: (allele) WBPaper00025094
- glp-1: (RNAi) WBPaper00027756
- gmd-2: (RNAi) WBPaper00006395
- gnrr-6: (RNAi) WBPaper00005654
- gon-14: (RNAi) WBPaper00029258
- gpb-1: (allele) WBPaper00001784
- gpch-1: (RNAi) WBPaper00005654; (RNAi) WBPaper00032287
- gpr-1: (RNAi) WBPaper00024497
- grh-1: (RNAi) WBPaper00006395
- gsa-1: (allele) WBPaper00027739; (RNAi) WBPaper00026667
- gsk-3: (allele) WB:WBVar00251146; (RNAi) WBPaper00026667
- gskl-2: (RNAi) WBPaper00026667
- gsp-1: (RNAi) WBPaper00026667
- gsy-1: (RNAi) WBPaper00005654
- gtf-2H2C: (RNAi) WBPaper00005654
- H06I04.3: (RNAi) WBPaper00004651
- ham-3: (RNAi) WBPaper00027756; (RNAi) WBPaper00029258
- hbl-1: (RNAi) WBPaper00006395; (RNAi) WBPaper00005908
- hda-2 (Putative histone deacetylase 2): (RNAi) WBPaper00029258
- hel-1: (RNAi) WBPaper00024497; (RNAi) WBPaper00029258
- hgrs-1 (Hepatocyte growth factor-regulated tyrosine kinase substrate): (allele) WBPaper00026641; (RNAi) WBPaper00006395; (RNAi) WBPaper00026667; 1 more
- him-1: (RNAi) WBPaper00006395
- his-1: (RNAi) WBPaper00029258
- his-3: (RNAi) WBPaper00029258
- his-31: (RNAi) WBPaper00027756
- his-37: (RNAi) WBPaper00006395; (RNAi) WBPaper00027756
- his-4: (RNAi) WBPaper00029258
- his-48: (RNAi) WBPaper00029258
- his-5: (RNAi) WBPaper00029258
- his-65: (RNAi) WBPaper00029258
- his-7: (RNAi) WBPaper00029258
- his-71: (RNAi) WBPaper00005654; (RNAi) WBPaper00027756
- his-72: (RNAi) WBPaper00029258
- hlh-1: (RNAi) WBPaper00027756
- hlh-13 (Helix-loop-helix protein 13): (RNAi) WBPaper00006395
- hlh-2: (RNAi) WBPaper00006354
- hmg-1.2: (RNAi) WBPaper00027756
- hmg-3 (FACT complex subunit ssrp1-B): (RNAi) WBPaper00005654; (RNAi) WBPaper00006395
- hmgs-1: (RNAi) WBPaper00005654; (RNAi) WBPaper00006395; (RNAi) WBPaper00024497; 1 more
- hmp-2: (allele) WB:WBVar00241247
- hmr-1: (RNAi) WBPaper00029258
- hnd-1: (RNAi) WBPaper00006002
- homt-1: (RNAi) WBPaper00004615
- hpl-2: (RNAi) WBPaper00005176
- hpo-18: (RNAi) WBPaper00029258
- hpo-26: (RNAi) WBPaper00005654
- hpo-31 (CCA tRNA nucleotidyltransferase 1, mitochondrial): (RNAi) WBPaper00024497
- hpo-32: (RNAi) WBPaper00024497
- hpo-8: (RNAi) WBPaper00005654
- hpo-9 (BTB/POZ domain-containing protein 9): (RNAi) WBPaper00006395
- hrpu-1: (RNAi) WBPaper00029258
- hsf-1 (Heat shock transcription factor hsf-1): (RNAi) WBPaper00004651
- hsp-1: (RNAi) WBPaper00046120
- hsp-110: (RNAi) WBPaper00005654
- hsp-4: (RNAi) WBPaper00029258
- hsp-90 (Heat shock protein 90): (allele) WBPaper00006431; (RNAi) WBPaper00024497
- htz-1: (RNAi) WBPaper00027756; (RNAi) WBPaper00029258
- ifa-1: (RNAi) WBPaper00004761; (RNAi) WBPaper00046120
- ifa-3: (RNAi) WBPaper00004761; (RNAi) WBPaper00006395; (RNAi) WBPaper00024590; 1 more
- ifb-1: (RNAi) WBPaper00006395; (RNAi) WBPaper00024497; (RNAi) WBPaper00024590; 1 more
- ima-2 (Importin subunit alpha-2): (RNAi) WBPaper00004402
- imb-2: (RNAi) WBPaper00005654
- imp-2: (RNAi) WBPaper00024460
- ina-1: (RNAi) WBPaper00024497
- inos-1: (RNAi) WBPaper00006395
- inpp-1: (RNAi) WBPaper00024497
- inx-12: (RNAi) WBPaper00005286
- inx-13: (RNAi) WBPaper00005286
- inx-8: (RNAi) WBPaper00026667
- ipgm-1: (RNAi) WBPaper00004402; (RNAi) WBPaper00024424
- irx-1: (RNAi) WBPaper00027756
- isw-1: (RNAi) WBPaper00029258
- isy-1 (Protein isy-1): (RNAi) WBPaper00029258
- jun-1 (BZIP domain-containing protein;Transcription factor jun-1): (RNAi) WBPaper00027756
- K04C2.2: (RNAi) WBPaper00004651
- K04C2.5: (RNAi) WBPaper00004651
- K04C2.8: (RNAi) WBPaper00005654
- K04F10.9: (RNAi) WBPaper00024497
- K07C5.10: (RNAi) WBPaper00004769
- K07C5.12: (RNAi) WBPaper00004769
- K07C5.18: (RNAi) WBPaper00004769
- K11D9.5: (RNAi) WBPaper00024497
- K11H12.12: (RNAi) WBPaper00024497
- K11H12.13: (RNAi) WBPaper00024497
- K12H4.t1: (RNAi) WBPaper00005654; (RNAi) WBPaper00006395
- kbp-1: (RNAi) WBPaper00005654; (RNAi) WBPaper00029258
- kbp-3: (RNAi) WBPaper00005654
- kin-1 (cAMP-dependent protein kinase catalytic subunit): (allele) WBPaper00041364; (RNAi) WBPaper00024497
- kin-10: (RNAi) WBPaper00027756
- kin-18: (RNAi) WBPaper00005654
- kin-2: (RNAi) WBPaper00004651; (RNAi) WBPaper00006395
- kin-20: (RNAi) WBPaper00027756
- klf-3: (RNAi) WBPaper00024497
- laf-1: (allele) WBPaper00061893
- lag-1: (allele) WB:WBVar00094608; (allele) WB:WBVar00241112; (RNAi) WBPaper00005654; 2 more
- lam-1: (allele) WB:WBVar00241583; (RNAi) WBPaper00027002
- lam-2 (Laminin-like protein lam-2): (RNAi) WBPaper00005654; (RNAi) WBPaper00006395; (RNAi) WBPaper00027002
- lars-1: (RNAi) WBPaper00005654
- let-121: (allele) WBPaper00003985
- let-19: (allele) WB:WBVar00089001
- let-23: (allele) WBPaper00002375; (allele) WB:WBVar00248886; (allele) WB:WBVar00248909
- let-236: (allele) WB:WBVar00089018
- let-237: (allele) WB:WBVar00089099
- let-238: (allele) WB:WBVar00089111
- let-240: (allele) WB:WBVar00089100
- let-241: (allele) WB:WBVar00089110
- let-242: (allele) WB:WBVar00089019
- let-243: (allele) WB:WBVar00089108
- let-247: (allele) WB:WBVar00089102
- let-248: (allele) WB:WBVar00089114
- let-249: (allele) WB:WBVar00089115
- let-250: (allele) WB:WBVar00089098
- let-253: (allele) WB:WBVar00089091
- let-254: (allele) WB:WBVar00604109
- let-255: (allele) WB:WBVar00604110
- let-256: (allele) WB:WBVar00604111
- let-257: (allele) WB:WBVar00089113
- let-258: (allele) WB:WBVar00604112
- let-259: (allele) WB:WBVar00089101
- let-260: (allele) WB:WBVar00604113
- let-261: (allele) WB:WBVar00604114
- let-263: (allele) WB:WBVar00089117
- let-264: (allele) WB:WBVar00089109
- let-265: (allele) WB:WBVar00089094
- let-266: (allele) WB:WBVar00089096
- let-267: (allele) WB:WBVar00604115
- let-268: (allele) WB:WBVar00089095; (RNAi) WBPaper00005654; (RNAi) WBPaper00006395
- let-269: (allele) WB:WBVar00604099
- let-270: (allele) WB:WBVar00604098
- let-271: (allele) WB:WBVar00604097
- let-306: (allele) WB:WBVar00241883
- let-322: (allele) WB:WBVar00241985
- let-327: (allele) WB:WBVar00241774
- let-339: (allele) WB:WBVar00242069
- let-346: (allele) WB:WBVar00242143
- let-36: (allele) WB:WBVar00089060
- let-371: (allele) WB:WBVar00146443
- let-383 (uncharacterized protein): (allele) WB:WBVar00146437
- let-387: (allele) WB:WBVar00146418
- let-391 (C2H2-type domain-containing protein): (allele) WB:WBVar00146422; (allele) WB:WBVar00604220
- let-403: (allele) WB:WBVar00241726
- let-409: (allele) WBPaper00001474
- let-415: (allele) WB:WBVar00241730
- let-419: (allele) WB:WBVar00242079
- let-423: (allele) WB:WBVar00242125
- let-43: (allele) WB:WBVar00088894
- let-442: (allele) WB:WBVar00242029; (allele) WB:WBVar00242041
- let-448: (allele) WB:WBVar00242014
- let-467: (allele) WBPaper00001474
- let-49: (RNAi) WBPaper00003858; (RNAi) WBPaper00042082
- let-502 (Rho-associated protein kinase let-502): (RNAi) WBPaper00004402; (RNAi) WBPaper00006395
- let-514: (allele) WB:WBVar00146666
- let-518: (allele) WBPaper00003985
- let-522: (RNAi) WBPaper00029258
- let-526: (RNAi) WBPaper00004402; (RNAi) WBPaper00024497
- let-551: (allele) WB:WBVar00144861
- let-580: (allele) WBPaper00003985
- let-583: (allele) WB:WBVar00146658
- let-60: (RNAi) WBPaper00004651; (RNAi) WBPaper00006395; (RNAi) WBPaper00027756
- let-607: (RNAi) WBPaper00006395
- let-611: (allele) WB:WBVar00146705
- let-7 (ncRNA): (allele) WBPaper00031335
- let-70: (RNAi) WBPaper00026667; (RNAi) WBPaper00029258
- let-713: (allele) WB:WBVar00242295
- let-714: (allele) WB:WBVar00242322
- let-72: (allele) WBPaper00000592
- let-721: (RNAi) WBPaper00005654
- let-728: (allele) WB:WBVar00242337
- let-747: (allele) WB:WBVar00242301
- let-754: (RNAi) WBPaper00029258
- let-755: (allele) WB:WBVar00242361
- let-765: (RNAi) WBPaper00024497
- let-768: (allele) WB:WBVar00242355
- let-805 (Fibronectin type-III domain-containing protein;SHOCT domain-containing protein): (RNAi) WBPaper00005654; (RNAi) WBPaper00006395; (RNAi) WBPaper00024497
- let-92 (Serine/threonine-protein phosphatase 2A catalytic subunit): (allele) WBPaper00038325; (RNAi) WBPaper00005654; (RNAi) WBPaper00024497
- let-980: (allele) WB:WBVar00241838
- let-981: (allele) WB:WBVar00604198
- let-985: (allele) WB:WBVar00604096
- lev-11: (RNAi) WBPaper00024497
- lgc-46: (RNAi) WBPaper00005654
- lgc-54: (RNAi) WBPaper00005654
- lgg-1: (allele) WBPaper00038332
- lido-11: (RNAi) WBPaper00006395; (RNAi) WBPaper00024497
- lin-1: (allele) WBPaper00005344
- lin-23 (F-box domain-containing protein;F-box/WD repeat-containing protein lin-23): (RNAi) WBPaper00005654; (RNAi) WBPaper00027756
- lin-25: (allele) WBPaper00005344
- lin-26: (allele) WB:WBVar00089290; (RNAi) WBPaper00024497
- lin-29: (RNAi) WBPaper00024497
- lin-35: (RNAi) WBPaper00027756
- lin-40: (RNAi) WBPaper00027756; (RNAi) WBPaper00029258; (RNAi) WBPaper00029058
- lin-41: (RNAi) WBPaper00005908
- lin-45: (allele) WBPaper00001724
- lin-49: (allele) WBPaper00030973
- lin-5 (Spindle apparatus protein lin-5): (RNAi) WBPaper00005654
- lin-53: (RNAi) WBPaper00004402; (RNAi) WBPaper00006395; (RNAi) WBPaper00024497; 1 more
- lin-59: (RNAi) WBPaper00027756

Phenotype: larval lethal
The animal dies at any time between hatching and onset to adulthood.
Identifier: WBPhenotype:0000054
Parent terms: is a lethal
Child terms with annotated genes: early larval lethal (403); late larval lethal (133); mid larval lethal (131); rod like larval lethal (18)
